Organism: Saccharomyces cerevisiae S288C
Source: Gene Ontology annotations
Aspect: molecular function
Evidence codes: IDA direct assay

Genes annotated directly (1):
- YRA1 (RNA-binding protein YRA1): enables, IDA PMID:29954833

Complexes and other annotated entities (1):
- RNase H2 complex: enables, IDA PMID:22004424

GO term: DNA/RNA hybrid binding
Binding to a RNA/DNA hybrid.
Identifier: GO:0071667
Synonyms: RNA/DNA hybrid binding
Parent terms: is a nucleic acid binding
